Gene list: WP_MRNA_VACCINE_ACTIVATION_OF_DENDRITIC_CELL_AND_INDUCTION_OF_IFN_1
Species: Homo sapiens
Database: MSigDB 2026.2.Hs, WikiPathways
Description: mRNA vaccine activation of dendritic cell and induction of IFN 1
Exact source: WP5187

Members (10):
TLR3, TLR8, RIGI, MR1, MAVS, TNFRSF11A, TLR7, IFIH1, IRF7, IRF3
